Organism: Homo sapiens
Source: Harmonizome dataset PFOCR Pathway Figure Associations 2024
Set type: pathway
Association: protein-pathway associations extracted from figures in published literature
Measurement: association by literature curation

Genes (7):
- CDC42 (cell division cycle 42)
- CTNNB1 (catenin beta 1)
- LRP5 (LDL receptor related protein 5)
- LRP6 (LDL receptor related protein 6)
- RHOA (ras homolog family member A)
- ROR2 (ROR family WNT receptor 2)
- RYK (receptor like tyrosine kinase)

Set: PMC2839263__F2
Emerging models for the role of Beta-arrestin in wingless (from Drosophila) and the oncogene int-1 (WNT) signalling (Pathway Figure Optical Character Recognition, )
Study: PMC2839263
Link: https://pfocr.wikipathways.org/figures/PMC2839263__F2.html
